Organism: Homo sapiens
Source: Enrichr library Rare Diseases AutoRIF ARCHS4 Predictions
Set type: genes associated with a disease
Resource: https://amp.pharm.mssm.edu/geneshot/

Genes (200):
ABCA7, ABTB1, AC004980.7, ACP4, ADCY7, ADGRE5, AJM1, ALOX5, AMDHD2, ANAPC2, AP5B1, APOBR, ARAP1, ARFGAP2, ARHGAP30, ARHGAP4, ARHGAP45, ARHGDIA, ARHGEF11, ARHGEF18, ARHGEF2, ARRB2, ATG16L2, ATXN7L3, B3GALT4,
C19orf38, CACTIN, CAMTA2, CARD9, CBFA2T2, CD109, CDH19, CFP, CIMAP1A, CIMAP1B, CLCN7, COX20, CSF2RB, CSNK1D, CSNK1G2, CSPG4P11, CTDSP1, CTU2, CUL9, DBNL, DENND3, DENND4B, DGKZ, DMPK, DNAH17,
DNASE1L2, DNM2, DOCK5, DPP7, E4F1, EFHD2, EHBP1L1, EME2, EML3, FBRS, FCN1, FGR, FHOD1, FMNL1, FOXD4L4, FRAT1, FREY1, FSCN2, FZR1, GAS7, GGA3, GGCX, GLT1D1, GMIP, GNAI2,
GPR179, GRK2, GRK6, GSTT1, HCK, HDAC10, HEXIM1, HK3, HSD17B1P1, IFFO1, IL17C, IL17RA, IL3RA, ITGAM, ITGAX, ITPRIP, JMJD8, KAZALD1, KCNAB2, KHNYN, KRT87P, LENEP, LILRB3, LRCH4, LRRC24,
LRRC25, LZTR1, MAFK, MAN2B1, MAP3K12, MAP3K3, MAPK8IP3, MCCD1, MCL1, MCRIP2, MEF2D, MGAT1, MLST8, MOB3C, MSLNL, MYO1F, MYO9B, NADK, NBEAL2, NCF2, NCF4, NFAM1, NTN3, OGFR, OR6L2P,
OSCAR, P2RY11, PARVG, PEX39, PLCB2, PLEKHO2, PNPLA6, PPM1F, PPM1M, PPP1R12C, PPP1R18, PPP1R9B, PPP6R1, PREX1, PRKCD, RAB11FIP3, RARA, RASSF2, RCE1, RECQL4, RELT, RIN3, RNF166, RNF224, RNF225,
RNF40, RP11-69H7.2, RP11-848G14.5, RP4-816N1.8, RTEL1-TNFRSF6B, RXFP4, SBNO2, SEC14L1, SIGLEC5, SIRPA, SLC12A4, SLC12A9, SLC34A3, SLC38A10, SMCR8, SPATC1, SPI1, SPSB2, ST3GAL2, STAT6, STXBP2, SUN2, TAOK2, TAS1R3, TCIRG1,
TEX2, TGFB1, THEMIS2, TIGD5, TLN1, TMEM127, TRAPPC14, TRIM41, TTC7A, TYK2, TYMP, UNC13D, VASP, VPS9D1, VSIR, WAS, WDR81, WFIKKN1, ZNF276, ZNF324, ZNF446, ZNF646, ZNF79, ZSWIM4, ZYX

Set: Coloboma of macula
